pericardium morphogenesis
Homo sapiens, Gene Ontology annotations

The process in which the anatomical structure of the pericardium is generated and organized.

Identifier: GO:0003344
Parent terms: is a morphogenesis of an epithelial sheet; is a embryonic morphogenesis; part of pericardium development
Child terms with annotated genes: proepicardium cell migration involved in pericardium morphogenesis (1)
Aspect: biological process
Evidence codes: IEA electronic annotation; ISS sequence or structural similarity

Genes annotated directly: involved in, ISS; IEA (5):
BMP5, NOTCH1, BMP7, TBX20, DLL4

Further genes annotated to more specific terms (1):
- FLRT3 (fibronectin leucine rich transmembrane protein 3)
